Organism: Bos taurus
Source: Gene Ontology annotations
Aspect: molecular function
Evidence codes: IEA electronic annotation

Genes annotated directly (2):
- IL23R: contributes to, IEA
- IL12RB1: contributes to, IEA

GO term: interleukin-23 receptor activity
Combining with interleukin-23 and transmitting the signal from one side of the membrane to the other to initiate a change in cell activity.
Identifier: GO:0042020
Synonyms: IL-23 receptor activity; IL-23R
Parent terms: is a cytokine receptor activity
